# VxPx cargo-targeting to cilium

Organism: Homo sapiens
Source: miEAA, miRPathDB Reactome mature

microRNAs (1):
- hsa-miR-4720-3p
